Organism: Caenorhabditis elegans
Source: Alliance of Genome Resources curated wild-type expression (part 2 of 2)

Genes expressed here, continued:
- myrf-1 (Myelin regulatory factor homolog 1, N-terminal): (Nematoda Life Stage, in situ reporter) PMID:15338614
- nas-39: (Nematoda Life Stage, in situ reporter) PMID:15338614
- nca-2: (Nematoda Life Stage, in situ reporter) PMID:17350263
- nck-1: (Nematoda Life Stage, in situ reporter) PMID:19168673; (Nematoda Life Stage, in situ reporter) PMID:15338614
- ndk-1: (Nematoda Life Stage, in situ reporter) PMID:15338614; (Nematoda Life Stage, in situ reporter) PMID:23900546
- nefr-1: (Nematoda Life Stage, in situ reporter) PMID:31622527
- nhl-2: (Nematoda Life Stage, in situ reporter) PMID:15338614
- nhr-17: (Nematoda Life Stage, in situ reporter) PMID:15338614
- nhr-64 (Nuclear hormone receptor family member nhr-64): (Nematoda Life Stage, in situ reporter) PMID:14738886
- nhx-8: (Nematoda Life Stage, in situ reporter) PMID:15338614
- nkb-1: (Nematoda Life Stage, in situ reporter) PMID:24098140
- nkcc-1: (Nematoda Life Stage, in situ reporter) PMID:25644702
- nlg-1: (L4 larva Ce, in situ reporter) PMID:25726726; (L3 larva Ce, in situ reporter) PMID:25726726; 4 more
- nlp-11: (Nematoda Life Stage, in situ reporter) PMID:11717458
- nlp-14: (Nematoda Life Stage, in situ reporter) PMID:23577128; (Nematoda Life Stage, in situ reporter) PMID:10676452; 1 more
- nlp-15: (Nematoda Life Stage, in situ reporter) PMID:10676452; (Nematoda Life Stage, in situ reporter) PMID:11717458
- nlp-3: (Nematoda Life Stage, in situ reporter) PMID:11717458
- nlp-7: (Nematoda Life Stage, in situ reporter) PMID:11717458; (Nematoda Life Stage, in situ reporter) PMID:10676452
- nlp-9: (Nematoda Life Stage, in situ reporter) PMID:11717458; (Nematoda Life Stage, in situ reporter) PMID:10676452
- nmt-1: (Nematoda Life Stage, in situ reporter) PMID:15338614
- nmy-2: (embryo Ce, expression assay) PMID:28441532
- nnt-1: (Nematoda Life Stage, in situ reporter) PMID:15338614
- nob-1: (Nematoda Life Stage, in situ reporter) PMID:15338614
- nol-6: (Nematoda Life Stage, in situ reporter) PMID:15338614
- npp-19 (Nucleoporin NUP35): (Nematoda Life Stage, in situ reporter) PMID:15338614
- npr-1: (Nematoda Life Stage, in situ reporter) PMID:9741632
- npr-3: (Nematoda Life Stage, in situ reporter) PMID:14521838
- npr-6: (Nematoda Life Stage, in situ reporter) PMID:25372608
- nra-1 (Nicotinic receptor-associated protein 1): (Nematoda Life Stage, in situ reporter) PMID:15990870
- nra-4: (Nematoda Life Stage, in situ reporter) PMID:15338614
- nrx-1: (Nematoda Life Stage, in situ reporter) PMID:26028574
- nspd-9: (Nematoda Life Stage, in situ reporter) PMID:15338614
- nssp-7: (Nematoda Life Stage, in situ reporter) PMID:15338614
- nte-1: (Nematoda Life Stage, in situ reporter) PMID:15338614
- ntl-2.1: (Nematoda Life Stage, in situ reporter) PMID:15338614
- nud-2: (Nematoda Life Stage, in situ reporter) PMID:16996038
- octr-1: (Nematoda Life Stage, in situ reporter) PMID:15338614
- ogdh-1: (Nematoda Life Stage, in situ reporter) PMID:15338614
- oig-1: (Nematoda Life Stage, in situ reporter) PMID:15338614
- ostd-1 (Dolichyl-diphosphooligosaccharide--protein glycosyltransferase subunit 2): (Nematoda Life Stage, in situ reporter) PMID:15338614
- otub-1: (Nematoda Life Stage, in situ reporter) PMID:17612406
- paa-1: (Nematoda Life Stage, in situ reporter) PMID:15338614
- pabp-2: (Nematoda Life Stage, in situ reporter) PMID:15338614
- pad-1: (Nematoda Life Stage, in situ reporter) PMID:15338614
- pag-3 (Zinc finger protein GFI1 homolog pag-3): (Nematoda Life Stage, in situ reporter) PMID:9169852
- pak-1: (Nematoda Life Stage, in situ reporter) PMID:23019370
- pamn-1 (putative peptidylglycine alpha-hydroxylating monooxygenase): (Nematoda Life Stage, in situ reporter) PMID:15338614
- pan-1: (L1 larva Ce, expression assay) PMID:33950834; (L2 larva Ce, expression assay) PMID:33950834
- paqr-2: (Nematoda Life Stage, in situ reporter) PMID:15338614; (Nematoda Life Stage, in situ reporter) PMID:21712952
- parg-1: (Nematoda Life Stage, in situ reporter) PMID:17188026
- pat-2: (Nematoda Life Stage, in situ reporter) PMID:15338614
- pbrm-1 (Bromo domain-containing protein;HMG box domain-containing protein): (Nematoda Life Stage, in situ reporter) PMID:15338614
- pcdr-1 (Melatonin receptor pdcr-1): (Nematoda Life Stage, in situ reporter) PMID:30692178
- pde-2: (Nematoda Life Stage, in situ reporter) PMID:15338614
- pef-1: (Nematoda Life Stage, in situ reporter) PMID:11312268
- peli-1: (Nematoda Life Stage, in situ reporter) PMID:15338614
- pes-7: (Nematoda Life Stage, in situ reporter) PMID:15338614; (Nematoda Life Stage, in situ reporter) PMID:8364222
- pfk-1.1: (Nematoda Life Stage, in situ reporter) PMID:11997343
- pgp-2: (Nematoda Life Stage, in situ reporter) PMID:15338614
- phac-1: (Nematoda Life Stage, in situ reporter) PMID:15338614
- phaf-1: (adult Ce, in situ reporter) PMID:38869949
- phip-1 (Sex-regulated protein janus-B): (Nematoda Life Stage, in situ reporter) PMID:12468887
- pinn-1: (Nematoda Life Stage, in situ reporter) PMID:15338614
- pkn-1: (Nematoda Life Stage, in situ reporter) PMID:15338614
- plc-1: (Nematoda Life Stage, in situ reporter) PMID:23887678
- pld-1: (Nematoda Life Stage, in situ reporter) PMID:15338614
- plp-1: (Nematoda Life Stage, in situ reporter) PMID:15338614
- plr-1 (putative E3 ubiquitin-protein ligase plr-1): (Nematoda Life Stage, in situ reporter) PMID:25448694
- plx-1 (Sema domain-containing protein): (Nematoda Life Stage, in situ reporter) PMID:11959816
- pnc-1: (Nematoda Life Stage, in situ reporter) PMID:24753121
- pnk-4: (Nematoda Life Stage, in situ reporter) PMID:15338614
- ppk-1: (Nematoda Life Stage, in situ reporter) PMID:15338614
- ppk-2: (Nematoda Life Stage, in situ reporter) PMID:15338614
- ppk-3: (Nematoda Life Stage, in situ reporter) PMID:17612406
- ppm-1.A: (Nematoda Life Stage, in situ reporter) PMID:21968191; (Nematoda Life Stage, in situ reporter) PMID:15338614
- pptr-1: (Nematoda Life Stage, in situ reporter) PMID:15338614
- pptr-2: (Nematoda Life Stage, in situ reporter) PMID:15338614
- pqbp-1.1: (Nematoda Life Stage, in situ reporter) PMID:15338614
- pqe-1: (Nematoda Life Stage, in situ reporter) PMID:24348272
- prel-1: (Nematoda Life Stage, in situ reporter) PMID:15338614
- prkl-1: (embryo Ce, in situ reporter) PMID:28441532
- prmt-1: (Nematoda Life Stage, in situ reporter) PMID:15338614
- prps-1: (Nematoda Life Stage, in situ reporter) PMID:15338614
- pry-1: (all stages Ce, in situ reporter) PMID:33319173; (Nematoda Life Stage, in situ reporter) PMID:12023307; 1 more
- ptps-1: (Nematoda Life Stage, in situ reporter) PMID:24353061
- ptr-5: (Nematoda Life Stage, in situ reporter) PMID:15338614
- puf-8: (Nematoda Life Stage, in situ reporter) PMID:16908630
- pxd-1: (Nematoda Life Stage, in situ reporter) PMID:15338614
- R02E12.4: (Nematoda Life Stage, in situ reporter) PMID:15338614
- R02F2.1: (Nematoda Life Stage, in situ reporter) PMID:15338614
- R07G3.8: (Nematoda Life Stage, in situ reporter) PMID:15338614
- R11.3 (Cilia- and flagella-associated protein 206): (Nematoda Life Stage, in situ reporter) PMID:15338614
- R53.5: (Nematoda Life Stage, in situ reporter) PMID:15338614
- rab-1: (Nematoda Life Stage, in situ reporter) PMID:15338614
- rab-30: (Nematoda Life Stage, in situ reporter) PMID:15338614
- rab-5: (Nematoda Life Stage, in situ reporter) PMID:20592265
- rab-6.2: (Nematoda Life Stage, in situ reporter) PMID:15338614
- rap-2: (Nematoda Life Stage, in situ reporter) PMID:15338614
- rep-1: (Nematoda Life Stage, in situ reporter) PMID:19090809
- ret-1: (adult Ce, in situ reporter) PMID:27821431; (larva Ce, in situ reporter) PMID:27821431
- rga-6 (Rho-GAP domain-containing protein): (Nematoda Life Stage, in situ reporter) PMID:15338614
- rgs-1: (Nematoda Life Stage, in situ reporter) PMID:15338614
- rgs-2: (Nematoda Life Stage, in situ reporter) PMID:10950865
- rgs-9: (Nematoda Life Stage, in situ reporter) PMID:15338614
- rhgf-1 (Guanine nucleotide exchange factor): (Nematoda Life Stage, in situ reporter) PMID:14657363
- rhy-1: (Nematoda Life Stage, in situ reporter) PMID:16980385
- ric-4: (Nematoda Life Stage, in situ reporter) PMID:15338614
- rig-6: (Nematoda Life Stage, in situ reporter) PMID:23123963
- rnr-1: (Nematoda Life Stage, in situ reporter) PMID:15338614
- rpl-12: (Nematoda Life Stage, in situ reporter) PMID:15338614
- rpl-19: (Nematoda Life Stage, in situ reporter) PMID:15338614
- rpl-28: (Nematoda Life Stage, in situ reporter) PMID:15338614
- rpl-32: (Nematoda Life Stage, in situ reporter) PMID:15338614
- rpl-7A: (Nematoda Life Stage, in situ reporter) PMID:15338614
- rpm-1: (Nematoda Life Stage, in situ reporter) PMID:18385318; (Nematoda Life Stage, in situ reporter) PMID:15338614; 1 more
- rpn-3: (Nematoda Life Stage, in situ reporter) PMID:15338614
- rps-15A: (Nematoda Life Stage, in situ reporter) PMID:15338614
- rps-23: (Nematoda Life Stage, in situ reporter) PMID:15338614
- rps-29: (Nematoda Life Stage, in situ reporter) PMID:15338614
- rpt-3: (Nematoda Life Stage, in situ reporter) PMID:15338614
- rpy-1: (Nematoda Life Stage, in situ reporter) PMID:15338614
- rrf-3: (Nematoda Life Stage, in situ reporter) PMID:15338614
- rsbp-1: (Nematoda Life Stage, in situ reporter) PMID:22629462; (Nematoda Life Stage, in situ reporter) PMID:19923320
- rskn-2: (Nematoda Life Stage, in situ reporter) PMID:15338614
- rsp-1: (Nematoda Life Stage, in situ reporter) PMID:15338614
- rsp-3: (Nematoda Life Stage, in situ reporter) PMID:15338614
- rsp-8: (Nematoda Life Stage, in situ reporter) PMID:15338614
- rsu-1: (Nematoda Life Stage, expression assay) PMID:27307240; (adult Ce, in situ reporter) PMID:27307240
- rtfo-1: (Nematoda Life Stage, in situ reporter) PMID:15338614
- rund-1: (Nematoda Life Stage, in situ reporter) PMID:15338614
- sad-1 (Serine/threonine kinase SAD-1): (Nematoda Life Stage, in situ reporter) PMID:24910101; (Nematoda Life Stage, in situ reporter) PMID:31322498; 1 more
- sahd-1: (Nematoda Life Stage, in situ reporter) PMID:15338614
- sax-3: (embryo Ce, in situ reporter) PMID:28441532
- sca-1: (Nematoda Life Stage, in situ reporter) PMID:11167007
- scd-2: (Nematoda Life Stage, in situ reporter) PMID:15338614
- scrm-3: (Nematoda Life Stage, in situ reporter) PMID:17612406; (Nematoda Life Stage, in situ reporter) PMID:15338614
- scyl-1 (Protein kinase domain-containing protein): (Nematoda Life Stage, in situ reporter) PMID:32314960
- sdha-1: (Nematoda Life Stage, in situ reporter) PMID:15338614
- sdhb-1: (Nematoda Life Stage, in situ reporter) PMID:15338614
- sdn-1 (Syndecan;putative syndecan): (Nematoda Life Stage, in situ reporter) PMID:16176946
- sel-10: (Nematoda Life Stage, in situ reporter) PMID:17626846
- sel-8: (Nematoda Life Stage, in situ reporter) PMID:10884418
- sem-4: (Nematoda Life Stage, in situ reporter) PMID:10926783
- ser-1: (Nematoda Life Stage, in situ reporter) PMID:16291940
- ser-2: (Nematoda Life Stage, in situ reporter) PMID:23565061
- ser-6: (Nematoda Life Stage, in situ reporter) PMID:22124329
- serp-1.1: (Nematoda Life Stage, in situ reporter) PMID:15338614
- set-2: (adult Ce, in situ reporter) PMID:32675280
- sfrp-1: (Nematoda Life Stage, RNA in situ) PMID:21653614
- sftb-2: (Nematoda Life Stage, in situ reporter) PMID:15338614
- sgk-1: (Nematoda Life Stage, in situ reporter) PMID:15068796
- shc-1 (SHC-transforming protein homolog 1): (Nematoda Life Stage, in situ reporter) PMID:15338614
- siah-1: (Nematoda Life Stage, in situ reporter) PMID:15338614
- sir-2.2: (Nematoda Life Stage, in situ reporter) PMID:15338614
- skat-1: (Nematoda Life Stage, in situ reporter) PMID:24204312
- slc-25A37: (Nematoda Life Stage, in situ reporter) PMID:15338614
- slo-2: (Nematoda Life Stage, immunohistochemistry) PMID:10564810; (Nematoda Life Stage, in situ reporter) PMID:15338614
- sma-9 (Transcription factor sma-9): (Nematoda Life Stage, in situ reporter) PMID:14627718
- smi-1: (Nematoda Life Stage, in situ reporter) PMID:16964508
- smk-1: (Nematoda Life Stage, in situ reporter) PMID:15338614
- smo-1: (Nematoda Life Stage, in situ reporter) PMID:15338614
- smp-1: (Nematoda Life Stage, in situ reporter) PMID:15936335
- snb-1: (Nematoda Life Stage, in situ reporter) PMID:15338614
- snf-11: (Nematoda Life Stage, in situ reporter) PMID:15338614
- snr-5 (putative small nuclear ribonucleoprotein F): (Nematoda Life Stage, in situ reporter) PMID:15338614
- snt-4: (Nematoda Life Stage, in situ reporter) PMID:15338614
- soap-1: (Nematoda Life Stage, in situ reporter) PMID:15338614
- soc-2: (Nematoda Life Stage, in situ reporter) PMID:15338614
- sop-3: (Nematoda Life Stage, in situ reporter) PMID:11171401
- spg-20: (Nematoda Life Stage, in situ reporter) PMID:15338614
- srab-12: (Nematoda Life Stage, in situ reporter) PMID:15338614
- srab-14: (Nematoda Life Stage, in situ reporter) PMID:15338614
- srab-4: (Nematoda Life Stage, in situ reporter) PMID:15338614
- srb-16: (Nematoda Life Stage, in situ reporter) PMID:15338614
- srbc-58: (Nematoda Life Stage, in situ reporter) PMID:15338614
- srgp-1: (Nematoda Life Stage, in situ reporter) PMID:15338614
- srj-13: (Nematoda Life Stage, in situ reporter) PMID:29293491
- srsx-30: (Nematoda Life Stage, in situ reporter) PMID:15338614
- stau-1: (Nematoda Life Stage, in situ reporter) PMID:15338614
- stdh-1 (Putative steroid dehydrogenase 1): (Nematoda Life Stage, in situ reporter) PMID:15338614
- stn-1: (Nematoda Life Stage, in situ reporter) PMID:15338614
- svh-5: (Nematoda Life Stage, in situ reporter) PMID:15338614; (Nematoda Life Stage, in situ reporter) PMID:11175356
- swsn-4: (L2 larva Ce, in situ reporter) PMID:27207389; (L4 larva Ce, in situ reporter) PMID:27207389; 2 more
- swsn-7: (Nematoda Life Stage, in situ reporter) PMID:15338614
- syf-1: (Nematoda Life Stage, in situ reporter) PMID:15338614
- sym-4: (Nematoda Life Stage, in situ reporter) PMID:15338614
- syx-2: (Nematoda Life Stage, in situ reporter)
- T04B8.5: (Nematoda Life Stage, in situ reporter) PMID:15338614
- T05H10.1: (Nematoda Life Stage, in situ reporter) PMID:15338614
- T10B11.6: (Nematoda Life Stage, in situ reporter) PMID:15338614
- T22D1.3: (Nematoda Life Stage, in situ reporter) PMID:15338614
- T24H10.1: (Nematoda Life Stage, in situ reporter) PMID:15338614
- T28D6.4: (Nematoda Life Stage, in situ reporter) PMID:15338614
- T28D9.1: (Nematoda Life Stage, in situ reporter) PMID:15338614
- taf-5: (Nematoda Life Stage, in situ reporter) PMID:15338614
- tag-196: (Nematoda Life Stage, in situ reporter) PMID:15338614
- tag-52: (Nematoda Life Stage, in situ reporter) PMID:15338614
- tax-6: (Nematoda Life Stage, in situ reporter) PMID:15338614; (Nematoda Life Stage, in situ reporter) PMID:15990870
- tba-1: (Nematoda Life Stage, immunohistochemistry) PMID:7742369
- tba-2: (Nematoda Life Stage, in situ reporter) PMID:8263934
- tba-8: (Nematoda Life Stage, RNA in situ) PMID:7581456
- tba-9: (Nematoda Life Stage, in situ reporter) PMID:20421600
- tbc-10: (Nematoda Life Stage, in situ reporter) PMID:15338614
- tbc-11 (Rab GTPase-activating protein tbc-11): (Nematoda Life Stage, in situ reporter) PMID:15338614
- tbc-16: (Nematoda Life Stage, in situ reporter) PMID:15338614
- tbc-18: (Nematoda Life Stage, in situ reporter) PMID:15338614
- tbc-8: (Nematoda Life Stage, in situ reporter) PMID:22654674; (Nematoda Life Stage, in situ reporter) PMID:15338614
- tent-5: (Nematoda Life Stage, in situ reporter) PMID:15338614
- tes-1: (Nematoda Life Stage, in situ reporter) PMID:15338614
- tiam-1 (DH domain-containing protein): (Nematoda Life Stage, in situ reporter) PMID:22570618
- tkr-3: (Nematoda Life Stage, in situ reporter) PMID:15338614
- tli-1 (CUE domain-containing protein): (Nematoda Life Stage, in situ reporter) PMID:15338614
- tmc-1: (Nematoda Life Stage, in situ reporter) PMID:22119902; (Nematoda Life Stage, in situ reporter) PMID:25695879
- tom-1: (Nematoda Life Stage, in situ reporter) PMID:16103915
- tre-2: (Nematoda Life Stage, in situ reporter) PMID:15338614
- tsg-101: (Nematoda Life Stage, in situ reporter) PMID:15338614
- tsp-7: (Nematoda Life Stage, in situ reporter) PMID:15780142; (Nematoda Life Stage, in situ reporter) PMID:17612406
- ttc-4: (Nematoda Life Stage, in situ reporter) PMID:15338614
- ttx-7: (Nematoda Life Stage, in situ reporter) PMID:17158747
- ttyh-1: (Nematoda Life Stage, in situ reporter) PMID:15338614
- twk-13: (Nematoda Life Stage, in situ reporter) PMID:22119902
- twk-30: (Nematoda Life Stage, in situ reporter) PMID:17612406
- twk-40: (Nematoda Life Stage, in situ reporter) PMID:22119902
- twk-43: (Nematoda Life Stage, in situ reporter) PMID:22119902
- twk-46: (Nematoda Life Stage, in situ reporter) PMID:25372608; (Nematoda Life Stage, in situ reporter) PMID:15338614
- twk-6: (Nematoda Life Stage, in situ reporter) PMID:15338614
- twk-7: (Nematoda Life Stage, in situ reporter) PMID:22119902
- uaf-2: (Nematoda Life Stage, in situ reporter) PMID:15338614
- ubq-2: (Nematoda Life Stage, in situ reporter) PMID:7556908
- uev-1: (Nematoda Life Stage, in situ reporter) PMID:21179194
- uev-3: (Nematoda Life Stage, in situ reporter) PMID:20592265
- uggt-1: (Nematoda Life Stage, in situ reporter) PMID:15338614
- uig-1: (Nematoda Life Stage, in situ reporter) PMID:15338614
- unc-1 (Band 7 domain-containing protein;Protein unc-1): (Nematoda Life Stage, in situ reporter) PMID:17658257; (Nematoda Life Stage, in situ reporter) PMID:10581275
- unc-103: (Nematoda Life Stage, in situ reporter) PMID:12684455; (Nematoda Life Stage, in situ reporter) PMID:17898212
- unc-104 (Kinesin-like protein unc-104): (Nematoda Life Stage, in situ reporter) PMID:15338614
- unc-108: (Nematoda Life Stage, in situ reporter) PMID:18256195
- unc-116: (Nematoda Life Stage, in situ reporter) PMID:15338614
- unc-129: (Nematoda Life Stage, in situ reporter) PMID:16458514; (Nematoda Life Stage, in situ reporter) PMID:15338614
- unc-13: (Nematoda Life Stage, in situ reporter) PMID:15338614
- unc-16: (Nematoda Life Stage, in situ reporter) PMID:11738026
- unc-18: (Nematoda Life Stage, in situ reporter) PMID:16911797; (Nematoda Life Stage, immunohistochemistry) PMID:8398155
- unc-2: (Nematoda Life Stage, in situ reporter) PMID:12878695
- unc-26: (Nematoda Life Stage, in situ reporter) PMID:14622579; (Nematoda Life Stage, in situ reporter) PMID:15338614
- unc-29: (Nematoda Life Stage, in situ reporter) PMID:21423722
- unc-30: (Nematoda Life Stage, in situ reporter) PMID:17244357
- unc-32: (Nematoda Life Stage, in situ reporter) PMID:11441002; (Nematoda Life Stage, RNA in situ) PMID:11110798
- unc-4: (Nematoda Life Stage, in situ reporter) PMID:11245684; (Nematoda Life Stage, in situ reporter) PMID:14580339
- unc-41: (Nematoda Life Stage, in situ reporter) PMID:22808098; (Nematoda Life Stage, in situ reporter) PMID:15338614
- unc-42: (Nematoda Life Stage, immunohistochemistry) PMID:10207148
- unc-43: (Nematoda Life Stage, in situ reporter) PMID:15338614
- unc-44: (Nematoda Life Stage, in situ reporter) PMID:15338614
- unc-50: (Nematoda Life Stage, in situ reporter) PMID:17853888
- unc-53: (Nematoda Life Stage, in situ reporter) PMID:19168673
- unc-55: (Nematoda Life Stage, in situ reporter) PMID:9852581
- unc-57 (Endophilin-A homolog): (Nematoda Life Stage, in situ reporter) PMID:15338614
- unc-59: (Nematoda Life Stage, in situ reporter) PMID:12941631
- unc-61: (Nematoda Life Stage, in situ reporter) PMID:12941631
- unc-62: (Nematoda Life Stage, in situ reporter) PMID:23468654; (Nematoda Life Stage, in situ reporter) PMID:23586691
- unc-63: (Nematoda Life Stage, in situ reporter) PMID:15338614
- unc-7: (Nematoda Life Stage, immunohistochemistry) PMID:12064609; (Nematoda Life Stage, in situ reporter) PMID:26156999; 1 more
- unc-70: (Nematoda Life Stage, in situ reporter) PMID:15338614
- unc-73: (Nematoda Life Stage, in situ reporter) PMID:15338614
- unc-77: (Nematoda Life Stage, immunohistochemistry) PMID:18336069; (Nematoda Life Stage, in situ reporter) PMID:15338614; 2 more
- unc-79: (Nematoda Life Stage, in situ reporter) PMID:17350263
- unc-80: (Nematoda Life Stage, in situ reporter) PMID:18336069
- unc-86: (Nematoda Life Stage, in situ reporter) PMID:23586691
- unc-9 (Innexin;Innexin unc-9): (Nematoda Life Stage, in situ reporter) PMID:17658257
- usp-39: (Nematoda Life Stage, in situ reporter) PMID:15338614
- usp-46: (Nematoda Life Stage, in situ reporter) PMID:21273419
- vab-15: (Nematoda Life Stage, in situ reporter) PMID:11333230
- vab-23: (Nematoda Life Stage, in situ reporter) PMID:21989912
- vang-1: (Nematoda Life Stage, in situ reporter) PMID:21912529; (Nematoda Life Stage, in situ reporter) PMID:18724937; 1 more
- vdac-1: (Nematoda Life Stage, in situ reporter) PMID:15338614
- vha-15: (Nematoda Life Stage, in situ reporter) PMID:15338614
- vha-16: (Nematoda Life Stage, in situ reporter) PMID:15338614
- vig-1: (Nematoda Life Stage, in situ reporter) PMID:15338614
- vps-32.1: (Nematoda Life Stage, in situ reporter) PMID:15338614
- vps-32.2: (Nematoda Life Stage, in situ reporter) PMID:15338614
- vps-36: (Nematoda Life Stage, in situ reporter) PMID:15338614
- vps-37: (Nematoda Life Stage, in situ reporter) PMID:15338614
- vps-52: (Nematoda Life Stage, in situ reporter) PMID:15338614
- W01A11.1: (Nematoda Life Stage, in situ reporter) PMID:15338614
- W09C5.1: (Nematoda Life Stage, in situ reporter) PMID:15338614
- wdr-23 (DDB1- and CUL4-associated factor 11 homolog): (Nematoda Life Stage, in situ reporter) PMID:15338614
- wdr-5.1: (Nematoda Life Stage, in situ reporter) PMID:17967446
- wwp-1: (Nematoda Life Stage, in situ reporter) PMID:15338614
- xnp-1: (Nematoda Life Stage, in situ reporter) PMID:15338614; (Nematoda Life Stage, in situ reporter) PMID:15328017
- Y102A11A.2: (Nematoda Life Stage, in situ reporter) PMID:15338614
- Y105E8A.1: (Nematoda Life Stage, in situ reporter) PMID:15338614
- Y32H12A.8: (Nematoda Life Stage, in situ reporter) PMID:15338614
- Y40B1B.7: (Nematoda Life Stage, in situ reporter) PMID:15338614
- Y47G6A.7: (Nematoda Life Stage, in situ reporter) PMID:15338614
- Y48C3A.1: (Nematoda Life Stage, in situ reporter) PMID:15338614
- Y54F10AL.1: (Nematoda Life Stage, in situ reporter) PMID:15338614
- Y54G11A.7: (Nematoda Life Stage, in situ reporter) PMID:15338614
- Y57G11C.20: (Nematoda Life Stage, in situ reporter) PMID:15338614
- Y71F9AL.9: (Nematoda Life Stage, in situ reporter) PMID:15338614
- Y73E7A.3: (Nematoda Life Stage, in situ reporter) PMID:15338614
- Y73F8A.5: (Nematoda Life Stage, in situ reporter) PMID:15338614
- Y75B8A.7: (Nematoda Life Stage, in situ reporter) PMID:15338614
- yop-1: (Nematoda Life Stage, in situ reporter) PMID:15338614
- zag-1: (Nematoda Life Stage, in situ reporter) PMID:12835395; (Nematoda Life Stage, in situ reporter) PMID:15338614
- ZC13.1: (Nematoda Life Stage, in situ reporter) PMID:15338614
- ZC506.1: (Nematoda Life Stage, in situ reporter) PMID:15338614
- zig-4 (Zwei Ig domain protein zig-4): (Nematoda Life Stage, in situ reporter) PMID:15338614
- ZK1067.4: (Nematoda Life Stage, in situ reporter) PMID:15338614
- ZK287.1: (Nematoda Life Stage, in situ reporter) PMID:15338614
- ZK792.1: (Nematoda Life Stage, in situ reporter) PMID:15338614
- ZK829.7: (Nematoda Life Stage, in situ reporter) PMID:15338614

Further genes annotated to more specific terms (81):
acc-4, ace-2, acr-2, alr-1, ant-1.3, ant-1.4, avr-15, bas-1, bnc-1, cat-1, cdh-3, ced-10, ceh-100, ceh-12, ceh-17, ceh-18, ceh-21, ceh-30, ceh-38, ceh-39, ceh-41, ceh-44, ceh-58, ceh-82, ceh-89,
cfi-1, cho-1, clh-3, coq-8, crim-1, dbl-1, dve-1, efn-2, egl-18, fkh-8, flp-11, flp-12, flp-13, flp-22, flp-3, flp-8, fntb-1, frpr-18, gei-8, glb-1, glb-14, glr-5, gon-1, hlh-3, ina-1,
irx-1, kin-20, lev-8, mab-21, mec-3, nhr-60, nhr-67, nmgp-1, nsy-7, ntc-1, pdf-1, ptc-3, ptl-1, ser-7, sra-11, sra-36, srj-21, srj-22, top-1, tph-1, unc-17, unc-25, unc-3, unc-40, unc-46,
unc-47, unc-6, unc-8, vab-3, vab-7, zfh-2

Structure: ventral cord neuron
neuron with cell body associated with the ventral nerve cord.
Identifier: WBbt:0005300
Parent terms: is a somatic neuron
Child terms with annotated genes: AS10 (30); AS9 (30); AS8 (31); AS7 (32); AS6 (32); AS5 (33); AS4 (33); AS3 (32); AS2 (33); VD11 (36); VD10 (35); VD9 (35); VD8 (35); VD7 (35); VD6 (36); VD5 (36); VD4 (35); VD3 (35); VB11 (36); VB10 (36); VB9 (37); VB8 (37); VB7 (38); VB6 (37); VB5 (39); VB4 (39); VB3 (37); VA11 (44); VA10 (35); VA9 (35); VA8 (36); DD5 (38); DD4 (38); DD3 (40); DD2 (39); DB7 (38); DB6 (37); DB5 (39); DB4 (38); DB3 (38); DA7 (36); VA7 (36); DA6 (35); VA6 (36); DA5 (37); VA5 (36); DA4 (38); VA4 (35); DA3 (37); VA3 (32); DA2 (35); VA2 (36); VC neuron (76); CP neuron (14); CA neuron (4)
